GO term: N4-(beta-N-acetylglucosaminyl)-L-asparaginase activity
Species: Sus scrofa
Database: Gene Ontology annotations
Description: Catalysis of the reaction: N(4)-(beta-N-acetyl-D-glucosaminyl)-L-asparagine + H2O = N-acetyl-beta-D-glucosaminylamine + L-aspartate + H+.
Identifier: GO:0003948
Parent terms: is a hydrolase activity, acting on carbon-nitrogen (but not peptide) bonds, in linear amides
Aspect: molecular function
Evidence codes: EXP inferred from experiment; IBA biological aspect of ancestor; IEA electronic annotation

Genes annotated directly (1):
- AGA (aspartylglucosaminidase): enables, EXP PMID:1554372; IEA; IBA
